Organism: Homo sapiens
Source: Gene Ontology annotations
Aspect: biological process
Evidence codes: IDA direct assay

Genes annotated directly (1):
- MIR30C1 (microRNA 30c-1): acts upstream of, IDA PMID:23749231

GO term: negative regulation of triglyceride transport
Any process that stops, prevents or reduces the frequency, rate or extent of triglyceride transport.
Identifier: GO:1905884
Synonyms: down regulation of triacylglycerol transport; down regulation of triglyceride transport; down-regulation of triacylglycerol transport; down-regulation of triglyceride transport; downregulation of triacylglycerol transport; downregulation of triglyceride transport
Parent terms: is a negative regulation of acylglycerol transport; is a regulation of triglyceride transport
Regulates: negatively regulates triglyceride transport
